Organism: Candida albicans SC5314
Source: Candida Genome Database phenotype annotations

Genes whose perturbation gives this phenotype (2):
- MEC1 (protein kinase): null, homozygous diploid, classical genetics PMID:21511048
- SGS1 (ATP-dependent DNA helicase): null, homozygous diploid, classical genetics PMID:21511048

Phenotype: resistance to chemicals: decreased (ethylmethane sulfonate)
Parent terms: is a resistance to chemicals: decreased
